Organism: Homo sapiens
Source: miEAA, GO Annotations indirect mature

microRNAs (25):
- hsa-miR-4458
- hsa-let-7b-5p
- hsa-miR-1-3p
- hsa-let-7d-5p
- hsa-let-7i-5p
- hsa-miR-6807-5p
- hsa-miR-7855-5p
- hsa-miR-98-5p
- hsa-miR-4500
- hsa-miR-379-5p
- hsa-miR-6863
- hsa-let-7g-5p
- hsa-miR-877-3p
- hsa-let-7a-5p
- hsa-let-7c-5p
- hsa-miR-3927-3p
- hsa-miR-92a-3p
- hsa-miR-192-5p
- hsa-miR-665
- hsa-miR-6831-5p
- hsa-let-7e-5p
- hsa-let-7f-5p
- hsa-miR-6840-3p
- hsa-miR-4710
- hsa-miR-3529-5p

microRNA set: ribonucleoside-diphosphate reductase activity (GO:0061731)
